# ZNF660 (zinc finger protein 660)

Organism: Homo sapiens
Source: ChEA3 tissue library, liver
Content: genes co-expressed with the factor in samples of this tissue

Co-expressed genes (300):
CCDC171, AGO3, MBD5, PACRGL, UTRN, KMT2A, SPINK9, ICA1L, MLANA, ZNF43, RP11-9J18.1, SHPRH, REV3L, ACVR2B, ZNF555, RP11-428G5.7, ZNF8, PINLYP, FAM228B, ZNF382, MTRNR2L10, ANKRD36B, NPAP1, MTRNR2L11, ZNF708,
ZNF620, AP4S1, ZNF85, ZFP82, PCDHA4, ZNF484, MTRNR2L8, MTRNR2L6, ZNF445, BCL11A, TMEM182, RBM28, KPNA5, PRDM5, ZNF431, SCAI, ZNF714, AL023806.1, PEAK1, KIAA1328, ZNF233, VPS13B, ZNF426, ZNF737, ZNF711,
KIF6, TBC1D32, ANKRD36, SCN3B, CHD9, C6orf163, SETD2, RAD51B, LDHAL6CP, TSPYL3, NOPCHAP1, KMT2C, CTD-2554C21.2, SMAD2, RP11-455G16.1, ZNF621, TET1, NRIP1, SSBP2, MTCO1P11, PBRM1, RFX3, CCDC144BP, CNTRL, FOXP1,
HACE1, TBCK, INTU, HELB, RP11-47I22.4, BRD10, RP11-1070B7.3, CEP97, CBX5, FER, SLF2, GPATCH2L, PCNX4, FSIP2, ZNF678, USP34, ZNF519, KAT6A, BRWD1, ADAMTSL3, CCDC122, PAPOLG, MAPK1IP1L, MAB21L3, KIAA0586,
TVP23A, NEMF, ZNF521, NOS1, HTN3, CEP135, STK33, SNX6P1, STARD9, ASTN2, ZNF549, SLC60A2, MEIOC, NIPBL, MTRNR2L1, RPAP2, REST, ANKRD45, ZNF625, CLASP2, SLC7A14, SENP5, EYA3, ZNF124, ZNF730,
ZNF292, MIPOL1, DPY19L1P1, ADAM22, ZSCAN30, MYCBP2, RP11-767L7.1, MYCBPAP, RP1-217P22.2, UBE3D, POU5F2, CDK6, BCLAF1, TMEM236, HTN1, EMSY, KDM5A, DNAH14, ATP9B, RP11-619A10.1, LATS1, ARID4B, ZNF430, ZNF460, ZNF681,
FGF13, CEP68, ZNF738, LRRTM2, PHC3, DNMT3A, CCSER1, TET2, ZNF677, RP11-307A17.2, BIRC6, OR7D2, N4BP2, RPS6KA5, USP37, RPL9P32, ZNF93, ZNF486, RP11-526D8.11, ZNF280C, RNFT2, DICER1, ETV6, RPGRIP1L, ZNF850,
ARID2, RP11-536C10.3, PKNOX1, TYW5, GDAP2, MGA, PGM5P2, ZNF91, ZNF624, CACNB4, TOP2B, UNC80, KCNA7, GOLGB1, SENP7, KIR3DX1, RP11-274B21.1, RP11-615I2.3, ZNF793, RABGAP1, DCAF16, SETX, PARP11, MTF2, USP33,
BPTF, LCOR, BRWD3, MSI2, BAZ2B, TBC1D5, CCDC144A, EBLN2, RGMA, DZIP3, RANBP17, C2orf81, AC007040.11, MAML3, AC008565.1, CEP290, CNGB1, KMT2E, ACSM6, GRAMD4P3, BRAF, ZNF791, CEP85L, ZNF571, ZNF286A,
PHF14, RUFY2, ZNF506, ARID1B, ZNF626, ZNF518B, ZNF225, NSD1, ATRX, ANKRD36C, TMEM232, OMG, ZIK1, ZNF551, FAM13B, CCDC81, ATAD2B, CCDC90B, NKTR, PCDH9, YLPM1, KCNQ5, NKAIN2, CPLANE1, TNRC6B,
WDR17, UBN2, METTL8, PGAP1, RP11-749H20.3, SRFBP1, PHIP, NPFFR1, ZNF559, CCDC141, DACT3, EXOSC6, RP11-44D5.1, RP11-271K11.5, DOCK7, KCTD9P5, LPP, NIN, ZFP14, ZNF439, RP11-169L17.3, TTC3, AFG2A, EPC2, ZNF235,
NAALAD2, ZNF347, ZNF667, TBC1D8B, SKINT1L, NCOR1, RP1-76C18.1, ADCY2, RP11-1264N5.1, SLC14A2, XKR4, SHISA9, CSPG4P12, MCF2L2, BTBD18, PROX2, NUCLEOLINP1, CNOT2, MAK, AC008072.1, ZNF774, DYNC2H1, CDH7, ZNF713, ZNF835
